Disease: ductal carcinoma in situ
Species: Homo sapiens
Database: Rat Genome Database disease ontology annotations
Description: A breast carcinoma in situ that is characterized by being non-invasive, not having spread outside of the duct into the surrounding breast tissue, has material basis in abnormally proliferating cells, derives from epithelial cells.
Identifier: DOID:0060074
Synonyms: DCIS; ductal breast carcinoma in situ; Intraductal Carcinoma; intraductal carcinomas; noninfiltrating intraductal carcinoma; noninfiltrating intraductal carcinomas
Parent terms: is a breast carcinoma in situ; is a Ductal Carcinoma
Child terms with annotated genes: mammary Paget's disease (1)
Evidence codes: EXP inferred from experiment; IAGP association of genotype and phenotype; IDA direct assay; IEP expression pattern; IMP mutant phenotype; ISO sequence orthology

Genes annotated directly (56):
- BRCA2 (BRCA2 DNA repair associated): onset, IAGP PMID:16280055 | treatment, ISO PMID:25861310
- PTGS2 (prostaglandin-endoperoxide synthase 2): IEP PMID:18199541 | disease progression, IEP PMID:18237383
- PAK2 (p21 (RAC1) activated kinase 2): IDA PMID:22886747
- PRKCA (protein kinase C alpha): IEP PMID:15454252
- CCND2 (cyclin D2): IDA PMID:14601057
- LDHB (lactate dehydrogenase B): EXP from CTD PMID:23437403
- TP53 (tumor protein p53): IAGP from ClinVar PMID:10411893; IEP PMID:17119686
- TIMP4 (TIMP metallopeptidase inhibitor 4): IEP PMID:14744773
- GEN1 (GEN1 structure-specific endonuclease): IAGP from ClinVar PMID:26845104
- ANG (angiogenin): IEP PMID:15776477
- CCND1 (cyclin D1): IEP PMID:14612904
- BNIP3 (BCL2 interacting protein 3): IEP PMID:14648660
- AKR1C3 (aldo-keto reductase family 1 member C3): IEP PMID:16735089
- CA9 (carbonic anhydrase 9): EXP from CTD PMID:20526721
- CASP6 (caspase 6): IEP PMID:10574243
- STAT5A (signal transducer and activator of transcription 5A): EXP from CTD PMID:15609129; IEP PMID:15609129; IEP PMID:16133357
- HOXB13 (homeobox B13): IDA PMID:19250546
- TIMP2 (TIMP metallopeptidase inhibitor 2): IEP PMID:14744773
- TYMP (thymidine phosphorylase): IEP PMID:9306962
- FLT1 (fms related receptor tyrosine kinase 1): IEP PMID:15841074
- LZTR1 (leucine zipper like post translational regulator 1): IAGP from ClinVar PMID:25741868
- SOCS1 (suppressor of cytokine signaling 1): IEP PMID:12888825
- KLK10 (kallikrein related peptidase 10): disease progression, IEP PMID:12788170
- MMP2 (matrix metallopeptidase 2): IEP PMID:17642161
- CDKN1A (cyclin dependent kinase inhibitor 1A): disease progression, IEP PMID:12628841
- TFF1 (trefoil factor 1): IEP PMID:15375487
- ERBB4 (erb-b2 receptor tyrosine kinase 4): disease progression, IEP PMID:15788662
- FOSL1 (FOS like 1, AP-1 transcription factor subunit): IEP PMID:17254320
- TOP2A (DNA topoisomerase II alpha): severity, IEP PMID:11070118
- NBN (nibrin): IAGP from ClinVar PMID:25741868
- HIF1A (hypoxia inducible factor 1 subunit alpha): EXP from CTD PMID:20526721; IEP PMID:16080559
- NOTCH4 (notch receptor 4): IMP PMID:17440163
- SOCS3 (suppressor of cytokine signaling 3): IEP PMID:12888825
- PTGES (prostaglandin E synthase): IEP PMID:16353170
- ANXA1 (annexin A1): IEP PMID:22323911
- MMP9 (matrix metallopeptidase 9): IEP PMID:14744773
- RELA (RELA proto-oncogene, NF-kB subunit): IAGP PMID:17375183
- MSH6 (mutS homolog 6): IAGP from ClinVar PMID:25741868
- ERBB3 (erb-b2 receptor tyrosine kinase 3): IEP PMID:9470844
- AR (androgen receptor): IEP PMID:17543076
- PTK2 (protein tyrosine kinase 2): IEP PMID:15564794
- SLC2A1 (solute carrier family 2 member 1): EXP from CTD PMID:20526721
- BIRC5 (baculoviral IAP repeat containing 5): disease progression, IEP PMID:16421596
- MSH2 (mutS homolog 2): IAGP from ClinVar PMID:25741868
- BRCA1 (BRCA1 DNA repair associated): treatment, ISO PMID:25861310
- ERBB2 (erb-b2 receptor tyrosine kinase 2): IEP PMID:17119686 | disease progression, IEP PMID:15788662
- RB1 (RB transcriptional corepressor 1): IEP PMID:15312366
- VEGFA (vascular endothelial growth factor A): IEP PMID:19623180
- ST14 (ST14 transmembrane serine protease matriptase): IEP PMID:17163404
- TERT (telomerase reverse transcriptase): IEP PMID:15010825
- AREG (amphiregulin): IEP PMID:8543395
- BCL2 (BCL2 apoptosis regulator): disease progression, IEP PMID:12628841
- PALB2 (partner and localizer of BRCA2): IAGP from ClinVar PMID:25741868
- PGR (progesterone receptor): disease progression, IEP PMID:12628841
- SRC (SRC proto-oncogene, non-receptor tyrosine kinase): severity, IDA PMID:17060931
- SOCS2 (suppressor of cytokine signaling 2): IEP PMID:12888825
